GO term: spliceosomal snRNP complex
Species: Mus musculus
Database: Gene Ontology annotations
Description: A small ribonucleoprotein complex involved in formation of the spliceosome.
Identifier: GO:0097525
Parent terms: is a small nuclear ribonucleoprotein complex
Child terms with annotated genes: U5 snRNP (29); U1 snRNP (181); U2 snRNP (65); U4 snRNP (48); U6 snRNP (750); U4atac snRNP (2); U6atac snRNP (27); U11 snRNP (5); U12 snRNP (4); U11/U12 snRNP (21); U4/U6 snRNP (3); spliceosomal tri-snRNP complex (827)
Aspect: cellular component
Further genes annotated only to more specific terms: 1100
Evidence codes: IEA electronic annotation; ISO sequence orthology; ISS sequence or structural similarity

Genes annotated directly (1):
- Prpf4 (pre-mRNA processing factor 4): part of, ISS; IEA; ISO

Genes annotated directly: part of, IEA (4):
Sf3b3 Snrnp35 Snrpa Snrpb2
